Organism: Homo sapiens
Source: Enrichr library PFOCR Pathways 2023
Set type: genes read from a pathway figure of a published paper
Resource: https://pfocr.wikipathways.org/

Genes (16):
- CDH2 (cadherin 2)
- NOTCH1 (notch receptor 1)
- VCAM1 (vascular cell adhesion molecule 1)
- GSK3B (glycogen synthase kinase 3 beta)
- HMGA2 (high mobility group AT-hook 2)
- EZH2 (enhancer of zeste 2 polycomb repressive complex 2 subunit)
- GRK2 (G protein-coupled receptor kinase 2)
- ICAM1 (intercellular adhesion molecule 1)
- MMP1 (matrix metallopeptidase 1)
- BACH1 (BTB domain and CNC homolog 1)
- BRAF (B-Raf proto-oncogene, serine/threonine kinase)
- STAT3 (signal transducer and activator of transcription 3)
- YY1 (YY1 transcription factor)
- PTEN (phosphatase and tensin homolog)
- CXCR4 (C-X-C motif chemokine receptor 4)
- MMP1A

Gene set: PMC6370048 F2
Study: PMC6370048
